Organism: Homo sapiens
Source: Alliance of Genome Resources disease annotations
Evidence codes: IAGP association of genotype and phenotype

Associated genes (1):
- PEX5 (peroxisomal biogenesis factor 5): implicated, IAGP

Disease: rhizomelic chondrodysplasia punctata type 5
A rhizomelic chondrodysplasia punctata that has material basis in autosomal recessive inheritance of homozygous or compound heterozygous mutation in the PEX5 gene on chromosome 12p13.31.
Identifier: DOID:0110854
Synonyms: RCDP5
Parent terms: is a rhizomelic chondrodysplasia punctata
